Organism: Homo sapiens
Source: Enrichr library lncHUB lncRNA Co-Expression
Set type: genes whose expression correlates most with the named gene across public RNA-seq samples
Resource: https://amp.pharm.mssm.edu/lnchub/

Genes (100):
INSIG2, FLT1, SLC3A1, ACAD11, ZNF395, HPCAL1, ESM1, TGFA, ADM, CPNE8, FBXL5, TLR3, CLEC18B, CDCA2, PLEKHA1, SLC16A3, LINC03040, ADSS1, SLC6A3, BNIP3L, LDHA, TMCC1, P4HA1, ACLY, CDK18,
SLC16A4, SEMA5B, CNDP2, CYP2J2, MYOCOS, CLEC18A, POFUT4, PGK1, NETO2, CLEC18C, ENPEP, PLIN2, FBXO16, TTC21B, KSR1, HAVCR1, ARHGAP42, ZC3HAV1L, SLC15A4, COL23A1, ANGPTL4, SEC14L6, NOL3, SHMT2, KDM3A,
BNIP3, TM4SF18, TCAF2C, PLEKHA2, SLC22A2, EGLN3, SLC5A10, SPAG4, RIT1, BLOC1S5, NPHP3-ACAD11, CUBN, AVPR1B, ENPP3, EGLN1, NDRG1, SLC6A13, SMPDL3A, FBXO17, PGAM1, SLC17A3, SLC6A8, FOXJ3, ALPK2, DARS1,
ASPA, SLC28A1, SRFBP1, PDK1, PFKP, ENO1, ANKRD33B, RPEL1, UBA5, ANGPT2, IVNS1ABP, GALNT14, HILPDA, TAL2, COXFA4L2, TMEM37, GAS2L3, QRFPR, VCAM1, NPR3, GAL3ST1, CA9, PGAM4, TNIP1, KRABD3

Set: DARS-AS1
